# nucleolus

Organism: Homo sapiens
Source: Harmonizome dataset GO Cellular Component Annotations 2025
Set type: cellular component
Association: gene-cellular component associations from curated gene annotations
Measurement: association by literature curation

A small, dense body one or more of which are present in the nucleus of eukaryotic cells. It is rich in RNA and protein, is not bounded by a limiting membrane, and is not seen during mitosis. Its prime function is the transcription of the nucleolar DNA into 45S ribosomal-precursor RNA, the processing of this RNA into 5.8S, 18S, and 28S components of ribosomal RNA, and the association of these components with 5S RNA and proteins synthesized outside the nucleolus. This association results in the formation of ribonucleoprotein precursors; these pass into the cytoplasm and mature into the 40S and 60S subunits of the ribosome. (Gene Ontology, GO_0005730)

Genes (806):
ZNF175, SYNE1, ORC4, SHQ1, FANCD2, LCA5, DDX47, RBL2, TBCA, FRG1, UTP3, TCOF1, UTP14C, SPATS2L, TNPO1, CBY1, MAD2L1BP, VCX, PPM1B, UCHL5, MTUS1, FTSJ3, PHF6, PARP3, BATF3,
POLR1B, GCFC2, CASP2, RPAP2, ZNF622, KIAA0319L, NOP58, PML, IFT88, PTH1R, CDK5RAP3, NOL9, DHX9, EMG1, ADARB1, IER5, MDN1, KRI1, TENT4B, AATF, XPO6, AKAP11, ZNF300, RBM28, OASL,
MAGED2, SIRT1, PANO1, NOC4L, SNAPC1, NOP53, NIFK, MORF4L2, WDR43, POLR2F, MYBBP1A, RNF213, USP14, EXOSC9, ANG, VPS51, ZNF432, URB1, LDOC1, RARS1, DDB1, XPO1, ATF6B, ZNF354A, POLR1E,
SPPL2A, DDX5, SCD, PPP1CC, PTPRJ, CDC6, ZFX, DNAJC2, CENPH, POP7, MRPS31, TRMT10A, GLI3, DDX23, GNAI1, SLC30A5, CHD7, TAOK2, GLI2, PUM3, RPL36, CSTB, DDX11, WDR55, ZCCHC7,
KATNBL1, DNTTIP1, TAF1, ILF3, CDC14C, PHF2, COX10, L3MBTL3, EXOSC8, PARP10, CD1E, DIAPH2, FMR1, RETREG1, DDX28, TMEM65, UTP6, ZNF554, NWD1, PYM1, TOP1, MBD4, IMP4, MRTO4, RPS14,
NSD2, RGS12, PLEKHM1, PDHA1, H1-8, SMARCB1, EXOSC2, GPRC5B, RPL27, AIRIM, UTP4, INTS4, ARFIP2, CIPC, LSM6, ZBTB14, TERF1, MACROH2A1, TP53, GON7, CHRM2, HAP1, ADARB2, CCND2, TSR1,
PWP1, SNRNP35, MACROD2, TRIM68, POLA1, GNAI3, SRPK2, CAPN3, ATXN1L, RBM15B, SUZ12, DNAJC5, CDC14A, KAT5, EXOSC4, SPNS1, CDCA8, ZBED6, TCIM, RPL34, SAPCD2, TUT1, ETV4, NRIP1, RPL3,
RPS19BP1, GZF1, BNIP2, PAX9, TXK, KMT5B, ZNF397, H1-5, ABCB8, DDX53, PHF8, BCL6, CEBPA, TRAIP, MARS1, POLR2A, FYTTD1, TBL3, PLK3, LAS1L, POLR1D, POLN, TUT4, SIRT7, PYHIN1,
SDHA, STON2, NCAPG, MCM7, COX7A2L, SRP19, PKMYT1, CDPF1, PELP1, MCRS1, FGF18, METTL1, SPTBN1, NVL, WDR74, ZNF641, SCN5A, ARID5A, LIAT1, ZNF16, GRWD1, TP53TG5, PRKDC, REXO2, RBMY1B,
PAFAH1B2, SIRT6, NOL8, NOC3L, SUB1, RPS27A, SUMO1, ATXN1, ANAPC11, BRWD1, POMT2, RRP12, MYCN, UBLCP1, IFI35, RBMY1E, RPL5, APEX1, GLE1, SLC29A2, VMP1, ADAD2, CENPP, PIN4, RRP8,
NOL7, RORA, PHLDA1, CD180, NAA50, CHP2, LYAR, NOL10, CDKN2AIP, LDB2, RBBP5, TTF1, RELT, BAZ1B, ZFP91, TAF5, NUP153, MDM2, SURF6, FAM32A, RNF138, MCM10, AGPAT5, ZPR1, DIS3,
DDX56, RPS6, TAF1D, MPHOSPH6, ALPK3, URB2, WASHC2A, CUTC, RPL23, MCIDAS, NOX4, WEE1, ITGB4, XRCC1, UTP18, UBTF, ELP3, E2F8, PPM1D, SETMAR, SFR1, DUX4, SDAD1, RRN3, DNAAF5,
DHX37, DDX50, ZCCHC4, LIN28A, RBMX2, MAP1S, TENT4A, PIK3CB, POLR2K, ISG20, HTD2, MAK16, ATXN3, ZNF506, SETD7, ZZZ3, ZFP69B, RPS19, FLNA, MOB2, LARP4B, UTP14A, PRDM1, HRNR, PPP1R12A,
NOL11, FCF1, PCDH1, GPRC5A, PYDC1, TSPYL1, H1-10, PIH1D1, RAB8A, RMP64, DNAAF2, TTC3, ARL14EP, ENDOV, CEMIP2, MEAF6, PRMT6, STAG3, NOAZFP, UTP25, PARP2, ILF2, UPF3A, UBA2, CERKL,
RBM4, INO80E, EMX1, RARA, STAG2, GTF2H5, SP100, FBXL22, MYO10, SNU13, GNL2, POP5, EDF1, SCAF11, KDM7A, INKA2, PIMREG, DFFB, KLF6, KLHL7, DYNC2I2, HINFP, NMD3, SAP30L, HDHD3,
SDCBP2, REXO4, INO80B, FXR1, NUB1, TRA2A, ARTN, FBL, BUD23, KAT7, CDCA7L, TXN2, RPL26, COIL, BOP1, STAT1, PODXL, WRN, PM20D1, FOXI1, TMEM179B, BMS1, VCX3A, WASHC2C, SMG6,
RCAN2, POLR2L, ALKBH2, RABGEF1, MEAK7, RPL7A, CCDC86, HSD3B2, CNKSR3, SHLD3, CCDC137, ZBTB33, PYCARD, PLK4, KIF18B, PRKRIP1, CYB561A3, RPL11, PLSCR1, SLBP, PA2G4, EXOSC3, PTPN6, CLN6, NAA10,
GNL3, WDR82, FMN2, IDH3G, SELENBP1, CASK, DIMT1, UTP23, ZFC3H1, EBNA1BP2, WDFY3, OSBP, DNMBP, NLE1, NRDE2, MNX1, CCNY, DCTN3, GET4, BNC1, ERGIC2, SPG11, PPID, ABHD14B, NLRP1,
TSG101, RUNX3, ABCC4, RXRB, STK24, SURF2, CIAPIN1, RPS7, FAM193B, NGDN, BAZ2A, NEK11, DGKQ, NOLC1, MDFIC, CDK4, HOMEZ, ERI1, ABL1, UTP11, MYC, PTBP1, CASP1, OARD1, PDK3,
CKAP2, AK8, KRR1, HEATR1, ZNF593, ERCC6, DCAF13, UTP20, BRIX1, SF3B1, EXOSC6, PNO1, DHX33, EN2, DOCK4, DKC1, POU2F3, RPF1, MAPKBP1, PAK1IP1, NIN, PSIP1, EIF4A3, SNAPC3, SPTY2D1,
ADAR, REXO5, ARL2, GNL3L, TSPYL2, DDX55, NANOG, UTP15, THAP2, GABRG3, EEF1A1, RASL11A, ACTR6, GOLGA3, IFI16, NFX1, FBLL1, GPER1, MCM3, EXOSC1, RCL1, MNDA, ZCCHC8, NOVA1, ZNF202,
NLRP2B, RPS6KA3, MKI67, PYDC2, SMUG1, RBMY1F, NOL3, RBM19, RDM1, GJB4, PNMA1, METTL5, DDRGK1, UPF3B, ARFGEF1, MYSM1, MRPL40, XRCC5, ZEB2, NPM2, RBM7, UXT, BEND3, RPS3A, WDR46,
KIF2A, XPC, RPL4, NPM1, SENP3, RNF169, GEMIN2, RELA, CMPK1, GPATCH4, BMAL2, PARP1, TERT, RBM34, CKAP5, TOP2B, EIF3A, ATF3, P3H4, WDR3, PDHA2, RAD51, MPHOSPH10, RPS25, METTL22,
DYNLT4, RRS1, GTPBP4, DDX24, NPM3, GEMIN4, HJURP, SMARCA4, HOXD9, RAB33B, IKBIP, GET3, DTL, RPL13A, CDKN2A, BYSL, FBXO25, MTX2, TOP2A, DNTTIP2, NOP56, LIN28B, RPP14, UBE2T, SBDS,
CCNO, NAT10, FIRRM, FEN1, KLLN, HAUS7, FBXO11, PIDD1, NIP7, CAMKMT, NUCKS1, ANP32B, AK6, TAF1B, KIF20B, LONP1, RPL7, ZNF346, UBXN8, DNAJB9, RRP7A, CHD3, RPS6KA6, POLGARF, NLRP5,
NOC2L, C2CD4A, PARN, RRP9, TFIP11, LLPH, RIOX1, RBM10, COG7, RIOX2, PES1, AOPEP, NF2, POLR1A, SNAPC5, POLR1F, NOP14, ZMYND8, RSL1D1, RPS9, HMGB2, GTF3C1, NSUN2, MYG1, ZNF207,
HABP4, WDR75, DDX54, NUFIP1, RPL23A, SPC24, ATP8B2, NACC2, PDCD11, DEDD, XRCC6, THUMPD3, MBIP, IGF1R, TAF1C, POLR1H, WDFY1, RAN, ELL3, C1D, POLR2E, C6orf89, ZNF655, SRP54, RPS11,
GORAB, EPC1, CEP85, CHRNA3, TAF13, SUV39H1, VCX3B, MPHOSPH8, MRPS27, E2F5, HNRNPR, FILIP1, BLM, SF3B3, HSD3B1, TULP3, RBIS, ABT1, APTX, POLR2H, RNF20, RPL19, ETV6, SDHAF2, TRIM27,
BCKDHB, PNKP, PINX1, NOL6, DEK, XNDC1N, SIRT2, EXOSC10, NUDT16, NUSAP1, YY1AP1, RBPJ, SERPINB13, DNAJC21, EXOSC5, MIF4GD, SIX1, LETMD1, AXIN1, NSUN5, MED27, ZFY, N4BP1, LRWD1, HIRIP3,
TAF15, L3MBTL1, RRP36, MYO1E, AEN, RPP38, PPM1E, POLR1G, RPS2, EEF1E1, DDX27, ZNF146, RPL35, TCEA1, RPS3, SRSF9, CBX5, DSN1, CRADD, IPPK, RPL18, SMARCA5, RRP1B, CPNE3, NOP16,
XRN2, RPS10, RPS13, NOL12, NOP2, ATM, SRSF5, MRPL13, FBXW7, ZC3H14, MXI1, USP17L24, MRM2, WDR12, DDX18, ABTB1, NOM1, EID3, EWSR1, JMJD6, TWIST2, METTL18, ARL4A, CDK8, ZNF771,
ACSL5, RGCC, RPF2, ZNF367, RBMY1D, ACADVL, CTCF, RAD17, VRK1, CPT2, ADAD1, ZNF692, MRPS15, S100A13, PECAM1, TMA16, AKAP8, USP36, EXOSC7, CCNT1, NRXN1, MRPS9, NKRF, ZCCHC9, SNX15,
NOP9, MKS1, RSL24D1, DEDD2, KAT6A, PRDM5

Link: http://amigo.geneontology.org/amigo/term/GO:0005730
